Organism: Homo sapiens
Source: Probes & Drugs

Targets (5):
- FLT3 (fms related receptor tyrosine kinase 3): biochemical pActivity 6.41
- KDR (kinase insert domain receptor): biochemical pActivity 6.25
- KIT (KIT proto-oncogene, receptor tyrosine kinase): biochemical pActivity 7.35
- MET (MET proto-oncogene, receptor tyrosine kinase): biochemical pActivity 8.73
- MST1R (macrophage stimulating 1 receptor): biochemical pActivity 7.54

Compound: PD083552
